Gene list: PMC6547541-13059 2019 1713 MOESM2 ESM.xlsx-Betw UP-Unnamed 39
Species: Homo sapiens
Database: Enrichr library Rummagene signatures
Study: PMC6547541
Set type: gene sets mined from supplementary tables of open-access papers
Resource: https://rummagene.com/

Labelled up (20):
HYAL2, NME1-NME2, NME2, NME2P1, NXPH3, PPP1CA, PSMC2, RGMA, RPL4, RPS6KA5, RUNX1T1, SERPINE2, SLIRP, SNAI2, SUSD4, TAF9, TIMM13, USP2, VEGFB, ZNF385A
